# Aplasia/Hypoplasia of the distal phalanges of the toes

Organism: Homo sapiens
Source: Human Phenotype Ontology gene annotations

Absence or underdevelopment of the distal phalanges of the toes.

Genes with this phenotype in their diseases (5):
- ARID1B (AT-rich interaction domain 1B): Coffin-Siris syndrome 1 (OMIM:135900)
- GPC4 (glypican 4): Keipert syndrome (ORPHA:2662, very frequent)
- NOG (noggin): brachydactyly type B2 (OMIM:611377, frequent)
- RIPK4 (receptor interacting serine/threonine kinase 4): Bartsocas-Papas syndrome (ORPHA:1234, very frequent)
- ROR2 (ROR family WNT receptor 2): brachydactyly type B1 (OMIM:113000)

Further genes annotated to more specific terms (13):
- PIGF (phosphatidylinositol glycan anchor biosynthesis class F)
- KCNH1 (potassium voltage-gated channel subfamily H member 1)
- HOXA13 (homeobox A13)
- FIG4 (FIG4 phosphoinositide 5-phosphatase)
- ARSL (arylsulfatase L)
- TBX5 (T-box transcription factor 5)
- MAP3K20 (mitogen-activated protein kinase kinase kinase 20)
- EOGT (EGF domain specific O-linked N-acetylglucosamine transferase)
- HOXD13 (homeobox D13)
- TRPV4 (transient receptor potential cation channel subfamily V member 4)
- KCNN3 (potassium calcium-activated channel subfamily N member 3)
- PTHLH (parathyroid hormone like hormone)
- VAC14 (VAC14 component of PIKFYVE complex)

Identifier: HP:0010185
Synonyms: Absent/hypoplastic terminal phalanges of toes; Absent/small outermost bones of toe; Absent/underdeveloped outermost bones of toe
Parent terms: is a Aplasia/Hypoplasia of the phalanges of the toes; is a Abnormal distal toe phalanx morphology; is a Absent toe
Child terms with annotated genes: Short distal phalanx of toe (8); Aplasia/Hypoplasia of the distal phalanx of the hallux (6); Aplasia/Hypoplasia of the distal phalanx of the 2nd toe (2); Aplasia of the distal phalanges of the toes (5); Aplasia/Hypoplasia of the distal phalanx of the 4th toe (1); Aplasia/Hypoplasia of the distal phalanx of the 5th toe (2)
